# cdh5

Organism: Homo sapiens
Source: Harmonizome dataset GeneRIF Biological Term Annotations
Set type: biological term
Association: gene-biological term associations from literature-supported statements describing functions of genes
Measurement: association by literature curation

cadherin 5, type 2 (vascular endothelium). This gene is a classical cadherin from the cadherin superfamily and is located in a six-cadherin cluster in a region on the long arm of chromosome 16 that is involved in loss of heterozygosity events in breast and prostate cancer. The encoded protein is a calcium-dependent cell-cell adhesion glycoprotein comprised of five extracellular cadherin repeats, a transmembrane region and a highly conserved cytoplasmic tail. Functioning as a classic cadherin by imparting to cells the ability to adhere in a homophilic manner, the protein may play an important role in endothelial cell biology through control of the cohesion and organization of the intercellular junctions. An alternative splice variant has been described but its full length sequence has not been determined. [provided by RefSeq, Jul 2008] (NCBI Entrez Gene Database, 1003)

Genes (2):
CDH5, CHD5
